# ZNF726 (zinc finger protein 726)

Organism: Homo sapiens
Source: ChEA3 tissue library, prostate
Content: genes co-expressed with the factor in samples of this tissue

Co-expressed genes (300):
ZNF738, RBM20, NDUFS1, OR8B3, OR8D1, FERRY3, OR52E4, OR8B8, OR8D2, OR8B4, OR52T1P, UBE3AP2, OXR1, STK3, OR52B5P, ZNF100, KB-1396H2.2, ASTN1, FMR1NB, OR52Q1P, CLEC7A, VPS13B, SPATA31C2, NFYAP1, OR11J5P,
QRSL1P1, PNMA5, OR52E7P, NSMCE2, ZNF681, RFX6, OR8C1P, RP11-345K9.3, NPFFR2, OR52N1, TMEM65, AP004289.1, IGSF1, FTO, OR8B12, REXO1L1P, ARHGAP28, MTPAP, AACSP1, EFCAB11, RP11-44N12.4, LDHAL6CP, AL022344.2, EMC3-AS1, PABPC1P6,
ZNF675, CLPX, HACE1, TBC1D32, MTCYBP20, OR52E5, OR4A14P, MTFMT, CYSLTR1, USP24P1, SLC10A5, OR56A4, PHF2P2, MAPK9, HERC2P4, CT45A5, ZNF829, FFAR4, LYRM7, OLFM5P, OR8B10P, CCDC150, NDUFAF5, TRPM7, OR56A1,
UBR5, ZGRF1, ANKRD36BP2, RGS22, ZNF724, ATP2B3, DEFB125, CCDC138, RP1-272E8.2, POP1, OR52E8, ZNF680, AP004289.2, ATAD5, ANKRD20A8P, COX6C, TRPM6, ZNF583, CDH10, ZNF43, CFAP54, ATP8B5P, OR52N4, OR52U1P, STARD8,
EIF4E, UGGT2, PDZD9, SPATA31D1, SYAP1, WDR12, PCDHA10, RP11-313J2.1, OR7E94P, PTH2R, C8orf34, FIRRM, ZNF714, CT45A6, STS, ZNF254, PRNT, FRMPD2, SPATA31D5P, CFAP69, ZNF716, SPINK9, RP11-1E11.2, TBC1D8B, KLHL33,
ACBD7, UEVLD, GRIK4, MTREX, ZNF85, LRP12, ZNF682, RP11-747I9.1, LIMS1, TRIM22, DDX53, GTPBP10, OR52N2, AP004290.1, ASB3, MTATP6P31, OR56A5, PNPT1, ZNF567, PHF3, DNTTIP2, MGAT4C, WDR72, NME7, CASP8,
RP11-497J7.4, ZNF273, OR8B2, ORC6, ZWILCH, UGT8, ZNF426, UBQLNL, AC018442.1, ANKRD30B, SFT2D2, OR52N5, XKR9, ZNF107, KPNA5, CEP97, RPGRIP1L, SULT1B1, PACRGL, XRCC2, RPL23AP7, MAB21L3, ANKEF1, ZFP30, WASHC5,
ZNF844, TMEM192, NPAP1P6, APPL1, GOLGA8F, ZNF850, BLOC1S6, FBXO22, LRTM3, ETFBKMT, ANKRD20A3P, SCAI, GOLGA6L22, AC110926.4, CH507-236L23.4, CEP76, FANCD2, NXPE1, GABRA6, TMEM207, METTL2B, RP11-959I15.1, ZNF490, ZNF253, TOGARAM2,
DIS3L, HCN1, COX18, OR52N3P, HTR2A, ZNF556, ZNF678, POLR2K, MIPOL1, OR51B3P, WDR41, DDX43P1, SPC25, MCF2L2, PDHX, RPP14, OR7G1, SPATA31D4, ZNF492, PAAF1, OR10T1P, ASTN2, GEMIN6, SPEF2, DNAJC24,
MTCO3P31, TMEM45A, CES3, KCNS2, RP11-728D14.6, SUCLG2P4, ICE2, RP11-424I3.1, FOXD4L5, RP11-299H22.3, KCNV1, ZNF268, MRPL42, TRIM5, MRE11, IYD, NDUFA5, RP11-382A20.1, RP11-101E19.7, RPS27L, HACD3, GPALPP1, PDE12, ZNF736, ZNF665,
ADAMTSL3, ZNF527, ZNF568, TMEM182, ZSCAN5B, ATP10B, DNAH8, GRAMD4P7, TERF1, RP11-32A1.2, TRIM35, EYS, OR52H1, STAU2, ZNF93, PPEF1, DTWD2, RP11-427E4.1, RP11-1082L8.1, RP11-153M7.3, ZNF570, MAPK6P4, GNRHR2, ZNF396, CCT6B,
HTN1, GOLGA8CP, CSMD3, SAG, KIAA1328, RAPGEF6, PTCD2, TATDN1, RP11-313I2.5, ELF5, C17orf75, THAP5, ODR4, SCRN3, ARHGAP22, WHAMMP2, CEP295, HAUS6P2, GCFC2, XPNPEP3, PUS7L, AC078899.3, POLK, NARS1P2, NNAT
